TAF1D
Homo sapiens, miEAA, NPInter precursor

microRNAs (18):
- hsa-mir-107
- hsa-mir-122
- hsa-mir-1296
- hsa-mir-137
- hsa-mir-148a
- hsa-mir-148b
- hsa-mir-181c
- hsa-mir-181d
- hsa-mir-196a-2
- hsa-mir-206
- hsa-mir-222
- hsa-mir-24-1
- hsa-mir-30c-1
- hsa-mir-32
- hsa-mir-320a
- hsa-mir-411
- hsa-mir-451a
- hsa-mir-6807
